Term: mycosis fungoides
Species: Homo sapiens
Database: DISEASES (Jensen lab), knowledge channel; confidence from 1 to 5
Description: A chronic, malignant T-cell lymphoma of the skin. In the late stages, the LYMPH NODES and viscera are affected.
Identifier: DOID:8691
Synonyms: MF; mycosis fungoides lymphoma
Parent terms: is a primary cutaneous T-cell non-Hodgkin lymphoma

Genes annotated directly (5):
- ACTB (actin beta): confidence 2, AmyCo
- ACTG1 (actin gamma 1): confidence 2, AmyCo
- KRT1 (keratin 1): confidence 3, AmyCo
- KRT14 (keratin 14): confidence 3, AmyCo
- KRT5 (keratin 5): confidence 3, AmyCo
